Organism: Homo sapiens
Source: Harmonizome dataset DISEASES Text-mining Gene-Disease Association Evidence Scores
Set type: disease
Association: gene-disease associations from automated text-mining of biomedical literature
Measurement: association by text-mining

Genes (9):
- HECA (HECA ribonucleoprotein granule regulator)
- IKBKG (inhibitor of nuclear factor kappa B kinase regulatory subunit gamma)
- MX1 (MX dynamin like GTPase 1)
- CD68 (CD68 molecule)
- C3 (complement C3)
- ATP6V0A2 (ATPase H+ transporting V0 subunit a2)
- CD4 (CD4 molecule)
- RET (ret proto-oncogene)
- LYZ (lysozyme)

Gene set: lichen nitidus
